Organism: Homo sapiens
Source: Harmonizome dataset Kinase Library Tyrosine Kinome Atlas
Set type: kinase
Association: substrate-kinase associations from high-thorughput and low-thoroughput phosphoproteomics data
Measurement: protein expression by mass spectrometry

Genes (100):
SYNCRIP, DCTN4, N4BP3, INPP4B, EHD4, PADI2, EHD2, KCNN1, PIK3C2A, SDHA, STK3, COX6C, PSMB4, HDAC2, PRNP, RNPS1, TERB1, PPP2CA, MND1, DHCR24, MRPS27, NDUFS6, PLXDC2, CLDN4, TREML1,
RNF169, IGF2BP2, MRTFB, RPL8, PRKN, TCF25, MAPK9, MAPK8, MAPK10, ANKRD39, PDCD1, GMPPA, RALY, FCHO1, ESYT2, EIF3I, PM20D2, PHLDB3, STAT4, RAB2A, FDFT1, RAB10, TLK2, MAST3, TNNI3,
MGP, MCF2, TLK1, SIGLEC10, PRPS1, HP1BP3, RUSC2, RHOG, RPS10-NUDT3, RPS10, PJA2, LSM14B, DDX46, CKMT1B, JAG1, EPM2AIP1, CEP170B, ALOX5, NAV1, NDUFB10, TENM4, PRPS2, RAB2B, PELI2, SH2D1B,
CDR2, NR1H4, ARG1, SLC39A3, DDX60, FBXO9, PTPRS, APBB1IP, AK7, PATL1, GNL1, SEC14L3, SEC14L2, MYLK3, RAD51AP1, HMGCLL1, TCEA1, EGR1, PI4KA, TRIOBP, TMEM119, TESPA1, PARK7, RPS6KB1, LARS1

Gene set: DDR1
discoidin domain receptor tyrosine kinase 1. Receptor tyrosine kinases play a key role in the communication of cells with their microenvironment. These kinases are involved in the regulation of cell growth, differentiation and metabolism. The protein encoded by this gene belongs to a subfamily of tyrosine kinase receptors with homology to Dictyostelium discoideum protein discoidin I in their extracellular domain, and that are activated by various types of collagen. Expression of this protein is restricted to epithelial cells, particularly in the kidney, lung, gastrointestinal tract, and brain. In addition, it has been shown to be significantly overexpressed in several human tumors. Alternatively spliced transcript variants encoding different isoforms have been described for this gene. [provided by RefSeq, Feb 2011] (NCBI Entrez Gene Database, 780)
